# amylin receptor complex 2

Organism: Macaca mulatta
Source: Gene Ontology annotations
Aspect: cellular component
Evidence codes: IEA electronic annotation

A G protein-coupled receptor complex that serves as a receptor for amylin polypeptide (AMY) and consists of a calcitonin receptor (CTR/CALCR) and a receptor activity-modifying protein (RAMP) 2. Amylin receptor complex 2 (AMY2) also serves as a receptor for adrenomedullin (AM/ADM).

Genes annotated directly (1):
- CALCR (calcitonin receptor): part of, IEA

Identifier: GO:0150057
Synonyms: AMY2 complex
Parent terms: is a amylin receptor complex
